# SOX10 (part 1 of 3)

Organism: Homo sapiens
Source: Harmonizome dataset MotifMap Predicted Transcription Factor Targets
Set type: transcription factor
Association: target gene-transcription factor associations predicted using known transcription factor binding site motifs
Measurement: association by computational motif search

SRY (sex determining region Y)-box 10. This gene encodes a member of the SOX (SRY-related HMG-box) family of transcription factors involved in the regulation of embryonic development and in the determination of the cell fate. The encoded protein may act as a transcriptional activator after forming a protein complex with other proteins. This protein acts as a nucleocytoplasmic shuttle protein and is important for neural crest and peripheral nervous system development. Mutations in this gene are associated with Waardenburg-Shah and Waardenburg-Hirschsprung disease. [provided by RefSeq, Jul 2008] (NCBI Entrez Gene Database, 6663)

Genes (7073):
CACNA1C-AS1 PPP1R13B QRICH2 APBA2 RHOJ INTS6 SAXO4 MXD1 ABCC6P1 GPR176 LRRC52 HIRA TXNIP MIR33A SPRR3 RNF141 TYMS IGF1 RAB11FIP4 ACE CASKIN1 SLAMF8 MANBAL SCUBE1 BCDIN3D
SNX29 GFAP USP28 GEMIN6 MIR7-2 ANKRD10 TMEM132D MIR4436A SPON1 TMCC2 NORAD LITAF LOC100507250 RABGAP1L SPRR2A SAC3D1 CEP170 DISP3 ALDH3A2 MIR488 ATP1B2 CDCA8 KRTAP5-5 SMPD1 MIR215
MIR3616 NR2F2-AS1 KCNN3 HEXA NLE1 PSRC1 C1orf162 CEACAM3 SPRED1 ACACB LOC100133315 FKBP1A-SDCBP2 NEXN PRCC CLCC1 SNORD8 NRIP3 SNORA46 CLEC1A MIR4253 GRIK1-AS1 TTC4 PDCD4 SZRD1 GAST
SLC6A12 SLIT1 RABL2B MLYCD FADS1 CHRNA7 MIR377 MIR4310 GRIP1 MRPL27 MTMR10 PSMD12 AFTPH RASL10B HCFC2 TPGS1 PPP4R1L TMEM222 MIR300 PGAP2 ROBO3 DRC10 SLC60A1 SPRR2D ERCC2
CEBPE UBXN11 RALB PINLYP UBAP1L LOC100128239 TRABD2B MAP3K21 LINC00310 WDTC1 RHOU MEG3 CDK2AP2 SUN2 RAD51AP2 MIR4505 KLK3 PTP4A2 RALGAPA1 EPN2-IT1 SORBS1 DDX49 ZMYM4 ERVK13-1 LOC100506172
LOC283710 EXTL1 DYRK3 LOC100506403 E2F2 AHCY ADAM1A TMEM278 CXCR5 ZNF397 HYPK TOB2 PNPT1 TAF4B VAPA FSHR RAB31 DBIL5P C11orf16 PMM1 BACE1 MXI1 CCNJ EPS8L3 LIPA
ARHGAP28 LRRC74BNL LOC100049716 PGD TRAPPC10 S100A10 ERAL1 SMIM21 YIF1A NT5C1A TENT5C MRPS21 SKOR1 ZG16B LINC00558 PRPF6 ZC3H6 SUGP2 LCMT1 GCGR RRM2 UTP25 TUBG1 WRAP73 OTOAP1
CD8A ZSCAN32 RPS6KL1 ZNHIT3 MIR5008 SNF8 NFIX EFCAB3 OR10A6 TGM6 C10orf62 PPP1R27 ARHGAP8 ST3GAL5 LINC00443 ZNF385A BAZ1A CD84 MIR5000 BFSP1 FCGR1A SDHC ACTR3 MARK3 RPS6KA5
LRRC43 LDAH LRRC63 PABPC4 LOC440700 MAP2K1 FLG EXOSC1 IGSF3 USP18 PAH POGLUT2 ZNF518A ZDHHC18 REM1 LOC100287792 ICAM1 CACNG3 HSPB2-C11orf52 CD44 MGST1 NMB SEPTIN12 SELENOS PNPLA3
KIN CYB5R2 TGM5 PDZD9 EXOC6B ZNF831 FXYD6 EMSY CTNNA3 PRDM10 GAREM1 MICU2 ACADM RPS26 ZNF582-DT DCUN1D5 PCP4 DCTN2 SFMBT2 MAPK8 LINC00526 CCDC169-SOHLH2 DENND1B SPAG9 PAX1
MIR555 PANX3 ZNF507 NDC1 ADAMTS5 IGSF6 LASP1NB ZSCAN29 DBX1 LBX2-AS1 NUDT16L1 PARD3 PCSK6 SMCHD1 LRRC8D CD59 DNAJC22 IQGAP1 BROX CNIH2 IZUMO1 SLC32A1 RPL21 DCT MIR138-2
CCT8 ST20 LOC554174 PGPEP1 PAX2 SCMH1 JUN PTGER3 ZYG11B TRIM72 PRF1 ADCY6 GLMN ERI2 SEMA6D RAMP2-AS1 ZNF524 DICER1 TMEM100 PLEKHB1 ISM1-AS1 SULT1A2 IL1B MIR4688 ADA2
MIR4677 ZNF154 ZNF597 ABCA7 PADI2 NEIL1 NMNAT2 CADM3 KDM2A GLCE PPFIBP2 ATP7B KANSL3 ASRGL1 SPAG7 ZNF672 TRPM1 ST14 OTUB2 SPEN VSTM4 MIDEAS GABRB3 PSME4 OR8K1
ZNF592 MIR190B UBE2Q2P1 FREY1 SRSF9 ZNF383 CNDP2 COPZ2 MIR1256 PTGER1 AKTIP CYB5R5 SLIRP KLHL36 SIVA1 COL4A2-AS1 CNN2 MICAL3 TMEM101 PCCA ADSL SRCAP FAM241B PCDH9-AS3 KLHL20
RIN3 CYP27B1 KLHL12 PDCD11 SOAT1 PSMC3 FAM24B-CUZD1 MIR141 RBP4 STK33 SSH1 ACP2 ACR MRGPRD KATNB1 KPNA2 PKN1 MRPL40 FNBP1L LSP1 CYB561 VWA8 PNPLA2 OBSCN VPS13D
RXRG MAP4K2 ZNF793 RBBP5 KIAA0586 NPAS2 SLC17A7 MRPS16 POP4 KIF3B ITGB7 MUM1 CRLF1 RAP1GAP2 GDPD1 RMST UMOD ELMO3 MS4A5 ADGRA1 EHBP1 KLHL35 ZNF526 DDX11 TCL6
TMEM201 NCK2 GGA3 MTHFR PHRF1 KIAA0894 CCDC179 RNF169 RALBP1 OR51F1 SBSN ZNF146 OXA1L DNAAF9 CCNL2 TMEM38A LOC100130992 C2CD2 PLEKHG2 CXCL12 UBL5 MPST SLC45A1 RAD51D SHC4
PRAM1 GJA8 ERMAP TUB TMEM126B FAM133CP OR6K3 PAIP2B SERPINA6 RPL38 TSC2 PDPR TRIOBP RNF17 LOC100287010 CALR3 SEC11A TEX12 KLHL1 ARFIP2 GAS2L1 OR52N2 DACH1 MOB1A FCAR
MEIS1 ALOX15 HHAT NLRC5 C18orf54 GTSF1 PARVB SNHG17 ERN1 MIR216A GFRA4 TGIF1 TP53RK IL20 NAT14 STK24 RAB40B AMY2B HOXB-AS3 KRTAP26-1 UQCRFS1 GPR157 PUSL1 TLL2 SRSF1
LOC100288911 FAM227B SIGLEC1 EIF2B1 SWINGN CTPS1 OSBPL5 CRABP1 EVA1B MBD2 HAPLN3 JDP2 LINC00353 EML4 SALL1 TXNDC2 STT3A MAP7D1 PSMG1 ACVRL1 TNFRSF1A TIA1 B4GALNT2 ARRDC2 GTF2A2
FGF14-AS2 MYBPC3 TRIM62 TBX15 LDB3 LINC00840 PPFIA1 NDUFA13 FOXN3-AS1 HSD17B1 MIR146B ESAM TRUB1 KRT81 EFCAB14-AS1 MFGE8 OR5M9 MIS18BP1 MIR5584 PCBP1-AS1 CACNA1C NRBP1 LIN7A LOC100130417 LRPPRC
CNRIP1 A3GALT2 CCDC81 NUBP2 EIF3A NLRP14 DUSP12 GAN TMEM236 SNORD114-10 MYO5A GFI1 LACC1 EDC4 PKIG KCNJ5-AS1 CEP89 LDLRAP1 TNR ATP1B1 ERP27 RTL1 PTGER2 VPS25 ZC3H7B
TTC24 NUMB PTPRA HDHD5 YPEL4 SNORD109B RBKS KCND3 ARRDC4 PRDM2 MIR454 MIR1296 SDCBP2 SP1 BTBD3 GPHRA HES3 CCDC62 TET3 FGFR2 SRSF11 LRRC47 SOCS4 ROR1 CIMAP1C
KRTAP12-2 LRRC9 APIP RPS6KB2 ZNF740 HEATR3 DSCAML1 NPFFR1 TCEA3 SERPINH1 ST6GALNAC5 TLE3 VAV3-AS1 GNLY ITGB3 TMEM131 POLR1D ITGA10 MTMR2 VWA3A PPP3CB PI4K2A CCL17 SYN3 MIR4679-1
PSTK FAM169BP MIR4736 RGS10 KMT2A SGMS1 CUBN COL2A1 GLIS1 IL33R CSNK1A1P1 ATP5PO MCAM CDH3 MARK1 MDK INSM1 OR10AG1 KIF20B CA7 SNORD45A DDX39A SPATA8-AS1 ANKRD13C CDH16
GRK2 MOB3C MIR193A CPNE2 STX5 CLCA2 FAM110C SCNN1G ZNF358 GOLGA7B DMRTB1 MIR744 KCNJ14 ZNF460 PSMC6 WSCD2 MYEOV IGDCC3 FCRL2 PRND HEATR5B ZSWIM3 SVIL CLN3 CDH13
JUP CFAP54 TBX19 ATG13 ZNF646 CD300LF WDPCP MAPK12 HAUS4 RBM12 ZWINT MIR3658 SRSF7 ANO1 CTH ZNF133 MYL12B PRDM15 CLEC3A SEZ6L2 RBBP6 TCAP TMC2 DPAGT1 ADAR
HRH3 RPL23AP32 NTNG1 PRKACB TIPE2 EPPIN TIGD3 EIF2S1 PEA15 PYGL CACNA1E GMFG OR5AS1 S100A4 CREG1 TSEN54 PLBD1 GOLT1A MYADM ZNF747 LINC02873 CBFA2T3 KLK1 CALCB RNF167
TNNT1 SLC5A3 MAP3K14-AS1 FGF11 PSMF1 SPTY2D1 LMNA TBCB POFUT4 FFAR3 TBC1D24 MT1L MIR346 FLRT1 SNORA36C FLJ42351 HMCN1 GRWD1 C11orf68 LSM10 COG8 THBS3 CAMTA1 LASP1 ZNF488
TH CHRNB2 DNAAF3 PRAME DYNC1H1 KLHL21 ARHGAP5 LGI1 KCNQ2 MYH3 LTK CUL4A PRUNE1 CHTOP MIR1307 TOMM40 SNX6 OR2W5 COG3 GALC TAF4 IFIT1 HIPK1 NOL4 SLC36A4
NPR1 DGAT2 C11orf91 ACOT8 SLC35F2 PRMT5 PIGB KRTAP20-2 KPRP HSPG2 LOC100130264 NPPB QPCT NTS CCDC15 SYCP2 CERS2 ENDOU SYNM BCL2L13 VPS13C ARMS2 ZEB1-AS1 ABHD16B HOXC4
ZMYND11 CCDC106 FOXN2 CSAD USP6 LCE6A IL36RN UOX ZC3H11D SLC13A5 ZDHHC1 SELENOF TRMT61A MIR103B2 KTN1-AS1 NODAL EPCIP PDZRN4 RHBDF1 MIR5100 ACBD7 SEC14L5 KRTDAP ACTA2 DNALI1
KRTCAP3 MIR558 IL16 CRTAM PRTFDC1 SNORD113-2 FADS2 EFR3B C16orf86 OTOA BEST2 MIR4690 LINC00347 MROH7 CTSK SAMD11 C2CD3 SMARCE1 TTF2 FAM124A WBP2NL PRXL2A RAMAC PLCG1 PLD5
MED17 ABCA3 CDH11 SLC6A5 OR6M1 MIR133A1 ATP13A1 IGHE OR52K2 WEE1 CCL2 MEIOB GRK5 MIR5196 CLEC1B C11orf58 HLF DAB1 SLC9C2 DHRS7 PRKCH OR52M1 MIR3127 MT1M SAMD4B
RNMT PAN3 PLEKHA7 TYR NDFIP2 MIR148B KCNS3 GNAT2 ART4 KERA KDM5A DQX1 AKR7A2 PPAN SLC22A6 SERBP1 MSH2 KCNA4 DHDDS MIR5006 MIR1301 MRPL42 KRT80 MYOD1 NRXN3
TMEM79 MYO15A AVEN PLSCR3 THUMPD2 KPNB1 TMEM132B FKBP2 STRN4 DUSP6 CAPRIN1 CCDC63 ARSA FCN3 KCNQ4 FRMPD2 LHX8 LOC148696 SCARNA1 GPR65 RAP1B MIR34B RNF111 MYO18A SERPINB5
CTR9 CXXC1 PMEL LOC100129046 IGF2BP1 SOX5 SCAMP2 MIR3175 RGCC LOC284798 DDRGK1 NPHP1 CHST3 TJP3 NDUFS3 OSBPL1A PARP4 DNMT1 TTC19 MIR548AD USP21 DDX55 CDK18 ACTR2 PRORP
SEC14L4 DCAF5 MYH8 TMEM151A PABPN1L SSRP1 CYBC1 TNNI1 ZBTB44 ASIC2 TLX1NB EMC7 GATAD2A FANCI GNG12 PLCH2 ATP6V0A1 RHEBL1 HOXB1 JAM2 ILF3 CSMD2 HSP90B2P SNORA38B CHKB-CPT1B
KIF17 TELO2 AHCYL1 GPR139 MXRA7 LMO3 ASXL1 CARM1 AP2B1 MAP2K4 MIR1231 MIR4318 MIR181C NOX4 CSTPP1 KRTAP17-1 HSD3B1 SLC1A7 SPATA31H1 SLC44A2 EVA1A TMEM216 LINC00189 MIR548D1 SLAMF9
KIF23 DNAI7 ELOB GSTO1 CDH26 PLA2G12B MIR3193 MGRN1 SLC15A3 CD1C WDR73 CCDC83 MDM4 KLHDC2 RHD BMP4 DGLUCY C10orf67 PLXNC1 TSHR MIR4514 JPH2 C17orf67 LILRA2 TSNAX-DISC1
ACCS BCL2A1 RIN2 SYCE2 SCRT2 MIR634 LPCAT2 ECD NCOR1 DMC1 INKA2 OR52B4 ZBTB4 UBR7 ADRA2A PRKG1 KRTAP13-3 OR5P2 SAV1 TLX1 RAG1 MIR3182 CCDC27 ANKRD13B SPINT2
TRADD MIR4519 SGK2 TIPE1 C11orf71 LARP6 WFIKKN2 LOC100631378 COL17A1 KIF2B SHCBP1L VAV3 C16orf78 SLC24A3 CACNB3 BCAT2 SKP1P2 SCNM1 REM2 ZDHHC13 CSDC2 HMG20A CSTF3 A4GALT RIMS4
S100A9 MAP3K8 ZNF691 HRH4 NFATC2IP AP2A2 FBXO2 DYNLT5 SNORA58 IFT20 GALNT1 BANF2 HTR7 RPP38 CRTC3 UBL7 MIR92B FAM161A DHDH TRMT61B C1orf141 UBE2Z SERPINC1 PTGES3L FOXN1
XPNPEP1 FOXA1 PTPN21 SERPIND1 SHISA8 TRIM46 APP ANGPTL6 ZNF248 ABHD12 PPP2R1B ATP5PB TCERG1L IPO5 ZNF653 DVL2 MIR4718 BMP8A SPDYA NDUFB7 MPDU1 ARFGAP3 NMT1 SLC16A3 GREB1L
APBB1 ZP1 CRIM1 CCDC30 FAM229A TNFAIP1 MIR154 LOC728730 IGHD ASH1L-AS1 MATK TUG1 LINC00853 ATOSA FGF14-IT1 LYZL6 DHCR24 ZIK1 RPL18 ZMYM2 BCAS3 CCDC8 USP54 TRIT1 MLXIP
CDK5RAP1 NETO1 INTS14 TEX35 SRP14-DT TNFRSF8 TDP1 SOCS1 CHRNA4 TNNI3 SESN3 HSD3B2 EFL1P1 MIR4423 KRT83 AQP6 LOC284009 CFAP141 MMP14 CCDC40 RTKN2 PMP22 NLRP3 THNSL1 SORCS3
HS1BP3 UFM1 TMTC4 KIAA1755 PLCB1 FCGR3A MCF2L DNTT OR10G7 MRPL43 PGBD2 LORICRIN SEC14L2 TTLL9 SYNDIG1 GABARAP SPIB MECR TASP1 AAMDC UCK2 TMEM202 PYGM SNORD75 GCAT
FUT2BP UBAC2 PAQR5 C20orf202 KIF3C TNFSF9 SNORD104 TP53AIP1 LSR ZNF8 SMOX KLK6 CASKIN2 SLC5A7 DNAJC24 LINC00597 ERLN OSBPL2 CD300A RCBTB2 ZNF667 IL12RB1 ARHGDIB SMIM2-IT1 LMO7
ATP23 CACNA1C-AS4 C2CD4A MYSM1 INSC NBEA CRNDE CCDC88A MAPRE1 ATP8B1 SPINT1 ABLIM1 CPLX3 COX5A MIR4320 TOM1L2 NET1 PDE2A TMIGD2 BPIFB1 LOC100507217 TLK2 RASSF8 HECTD4 NCDN
ZNF333 LIPN TEX261 PLPP2 TRPV2 H3P6 ZNF365 API5 AAR2 MIR1272 HAUS1 LCE3A PCDH15 NAT8 CLEC4G TSTD1 SGPP1 PAAF1 ASF1B WRAP53 KRTAP21-3 TRIM22 TAL1 NF2 SLC30A7
MRPL46 NALCN WDFY4 C12orf42 TMEM109 PDS5B KAT14 DSC1 NOC4L MIR4483 SCARNA16 DDX20 LINC00598 GLS2 SLC9A8 ETS1 COX4I1 MPZL1 GP2 POLL VSTM2L CXCL16 DENR CCL1 AVPI1
LCE1C PRPSAP2 CD244 PKP1 WTAPP1 ENTPD7 DSG2 KCNC4 MANSC4 MON1B AP4S1 TSPAN18 PAK5 TMEM53 SYNGR1 MIR646HG EIPR1 TXNRD1 ZNF200 THBD CHMP2A ZFP1 ZBTB25 HOTAIR CH25H
POLE EPS15L1 LENEP SMIM11 PMAIP1 PEX11B MIR4738 LOC100505782 TSACC AASDHPPT TBC1D16 LOC652276 OR52A5 TMEM254 PRODH DAAM1 MRPS11 TNFSF18 COA8 AIFM2 MAP4K1 CATSPER2 LOC339529 HDAC1 GRID1-AS1
IFI27L1 TNFRSF11A SIRAL2 DIO3OS RRP12 MIR4256 TPX2 PRSS23 CHD2 NT5DC4 RRP8 HMGA2 TNNI3K SYNE3 LINC00343 DEFB128 ORC1 OSBPL8 PCF11 OR8K3 RERGL MIR4766 AS3MT KRTAP8-1 SIK2
ANKRD40 CECR3 C1QTNF6 PTPN2 PLBD2 USP16 DISP1 SLC30A2 ZNF664-RFLNA TMCO5B MAB21L3 DCTN5 RPGRIP1L ACSM3 MYH9 TNP2 LINC00899 SHISA6 MIR124-3 TRDMT1 MCL1 HYLS1 HEXD NXT1 KRT3
HSPA12B PPFIA3 ADK CBFA2T2 FOXM1 H2BP1 VPS16 MIR4745 THRA RB1 GTF3A MIR548D2 C11orf24 MPHOSPH8 PDGFD TOMM34 KCTD5 BKGD RNF181 TGFBRAP1 REEP1 MYCBP2 LINC00544 RNF220 TREH
RSPRY1 PKMYT1 CPLX4 PAPOLA SENP1 HDHD5-AS1 KRT75 LOC100132111 ESD MYH11 SLC22A17 AKR1A1 RSU1 GRIK1 IQCK MAD2L2 LOC284080 POFUT2 PRKCG SNX22 PRDM4 IFITM3 CFAP161 SLC3A2 NBR2
CNOT3 KICS2 SANBR ALX1 PHLDB1 FMOD TMEM233 ISLR DGCR8 ADAM15 PARN DCAKD NFYB EFCAB13 RBFOX3 ENPP7 DNAJC1 ARHGAP22 MAP2K7 GRM5 OR51F2 ARHGEF10L MEG8 KRTAP29-1 OR8A1
NLRC3 DNMT3L LDLR TYK2 RFX1 MRPL19 LHX9 GET3 MUS81 IQSEC3 MMP20 CHCHD10 MIR5580 CYB561A3 ARHGEF25 SLC25A18 NAPSB TMEM179B ST3GAL3 SLC30A1 EEF1G PLK3 LCLAT1 WWP2 PDYN
CELF5 SLC35D4 SLC39A1 OR8B12 THAP2 MIR4295 BCL2L14 OR8D1 LELP1 CPT1B OPN4 SLC4A1AP MIR1249 CSNK1G2 MIR4680 ARTN PHLDA3 C15orf61 RTN4 RNF41 SLC35F4 H1-7 BTF3P11 AHDC1 MT1A
DSG4 PTHLH CDKN2C URB2 HPSE2 DCTPP1 CFDP1 ITM2B MGC39545 R3HDM2 UTP6 POU2AF1 GALNT16 KIF7 ZNF207 TMCO2 HNF1B YJU2B RSPH14 TUBGCP4 LIPC USP25 SNORA11 CACNA2D4 SCAF11
SLC25A1 CFL1P1 SNRNP27 ATP1A4 CDIN1 ZNF550 OACYLP CLEC12A RESF1 PIK3C2A NDFIP2-AS1 ANGPT4 TGOLN2 TBC1D8 RBCK1 STAMBP BCKDHA MIR4303 ZNF202 CYBA TMEM150B FLJ37035 SAFB MS4A3 ZNRF3
BRD4 TEX14 TPCN1 YTHDF1 ZNF350 PPIP5K1 MIR4744 OLFM4 DMRTC2 PNMA1 DCDC1 ARHGEF1 FZD4 PDE3A EPHA2 SLC25A34 KTN1 PRELP SYT9 ARHGAP40 KCNMA1 WDR72 NR1H3 KLHL22 IL34
HECTD2 ZDHHC8 MMP23A ST6GALNAC3 MIR5581 VWA8-AS1 TPRG1L LINC00940 MKRN3 ZFYVE27 SERPINB7 OR8S1 ANKRD34C OR5P3 IRF8 BLNK KHNYN DLGAP1-AS4 POMGNT1 APOF LOC100131347 RUSC1-AS1 TMEM132A RD3L SULT1A4
FMN1 GPR152 RNF144A LINC00862 IL36G KCNA2 NGFR NKAIN4 SPATA20 SLC22A10 SGCG JAML ZNF581 RPS27A ITGBL1 MS4A1 LOC729970 TSPOAP1-AS1 SIRT1 APOC3 SNX5 NOC3L EDEM2 NBR1 ZDHHC24
MIR4693 ADGRL2 RMDN3 SERPINB11 APOC1 MIR211 ELMO2 MGAT4A PHYH F3 GNRH2 PCED1B-AS1 NUDC SCNN1D DDB1 MIR382 PATL1 HES5 MIR3169 GUCY2EP LOC100130238 CHEK2 PPP1CA GDF15 SNORD116-29
ALG10 HNF4A SRC MDGA2 DHRS12 RAB10 TRIM44 CACNA1A SNORD113-1 KLF11 PSEN1 DENND4B CASP4 MYH14 LOC100240734 USP36 RBX1 FAM222A-AS1 SPRR1B LINC00479 MIR208A SHBG TLCD4-RWDD3 HES7 ENTPD6
HKDC1 RCAN1 MIR548AP CHMP4A IFIT2 MIR1297 DPYSL4 CX3CL1 PTPRF PRKCA PSME1 UQCC6 SLC7A9 TARBP1 STON2 NASP NNMT TP53BP1 NCOR2 NAGK PTPN11 PRR5L MIR548AI TIMM23B OGDHL
TRMT6 SNORD59B FUZ MTG1 MCM10 POU2F2 OR5AK4P AXL KRTAP9-1 CLCN6 YEATS4 ZBTB8A L3MBTL2 SERPINA5 C1QB KCNK1 NR5A2 MAST2 AXIN2 LRRC40 PRNP NPY4R PSMA1 C17orf78 JPT1
NADK PRKCZ FRMD8 ZNF286A FAM78B ELF5 MIR2909 ETHE1 LZTR1 CSF1 MOCS3 GP1BA A1CF NPM3 ART5 GNG12-AS1 MIR1179 GPR137B APOA1 DEFB126 DGCR11 STRIP1 CARD10 NABP2 ELAVL4
SERTM1 LAD1 ST8SIA5 EZH1 COLEC12 LOC100129924 RSF1 MINK1 KRT84 DSCR4 SDS SIGLEC15 CDS2 PAX7 IL37 CNMD TAF6L CT62 CCNF PPIE BCDIN3D-AS1 ANAPC11 HIF1A AJAP1 MOV10L1
GLTPD2 FLJ13224 ANAPC7 SLC3A1 SLC24A1 SELENOW COQ9 NELL2 NHLH1 SON MAG SPRR2F COL4A2 CEP85 DUSP2 SERGEF NR2F6 KRT8P41 UNC13C VPS33B AXDND1 MMP2 ALG6 LOC100505666 ALG5
TRPM7 DMBT1 OAF TIMM9 ZBTB21 WFDC11 MMP10 ZG16 LUM KRTAP6-1 SERPINA3 ABR XYLT2 MIR152 HSPB7 LOC729683 NFU1 ZFYVE19 DHX8 RPS6KB1 SEC11C ZFYVE21 NYNRIN DRAXIN ANKRD49
NRDC ARHGAP1 SPSB1 GPC6 OR5M11 AURKAP1 LOC440040 UBN1 SLC47A2 MIR136 AAGAB DENND5A TRARG1 RBM26-AS1 TEDDM1 RDH14 USP15 GBA1 PLCE1 SH2B1 SLC5A9 CFAP68 ATP9B PRMT2 CISD1
MIR5188 OR9I1 LOC145474 AANAT TPPP2 DPP8 TMEM9 DHRS4L2 RPS7 TEF NCKAP1L CELF6 SNORD89 RUNDC1 PPP1R12B CRADD CD33 LOC646626 MIR936 EXT2 TRIM13 TINAGL1 AUP1 FIBP YPEL2
BCL2L11 RRBP1 CST7 KCMF1 CD34 COLGALT2 DNAH10 FOXJ1 PIK3CD MYOM3 SIX3 INCENP MAN2A2 FBN1 PCARE PALS1 KRTAP25-1 TCF23 FHIP1B GSTM2 LGALS9B KRTAP2-2 BTBD18 MX2 CHAF1B
DCAF4 VWA2 CTSA EMC4 HNRNPH3 EFCAB6 DNAH17 TMEM87A EIF5A PTPRT DOP1B CLPB SNORD5 MIR301B TBKBP1 AGPAT3 MPG ARHGAP25 ZNF791 TGM3 AARSD1 PALM GAPDH KRTAP2-3 SNORD67
CHIA RERE METTL16 C1orf105 IFT81 KIFC3 MXRA8 ALOX12B CDH8 RNASEK-C17orf49 HNRNPL HSPA2 ZNF410 MIR4252 ARHGEF11 MIR2392 CYP4F8 SPMIP9 CCN1 C2CD5 F2 RNLS DISC2 INF2 PCTP
NALF1 SLC44A5 EXO1 ZBTB1 GAPDHS UVRAG RMDN2-AS1 MIR3671 MORN1 MYT1 NCSTN ALDH3A1 CENPB GPX7 S100PBP MARCO ZNF408 RNASE8 LOC283692 DENND5B MIR497 NOC2L PGM1 ALOX12 HPS5
DHRS7C CCDC17 GATA3-AS1 CHST9 CBL UBXN2A NLGN2 SLCO4A1 KCNT2 CACNA1G CENPM LINC00924 MYO5B FCF1 TRPM4 PTGFRN TUT4 DYRK2 ANO6 MIR621 ADAM17 MIR3125 SORCS1 BORA CRHR1
MTUS2-AS1 SNORA51 CLDN25 MIR5187 HYOU1 UNC45A FLVCR2 REXO1 PALD1 MPRIP PNLIPRP1 LINC03147 NELL1 EIF5B MYO9B PTPRE SHPK APOLD1 GIP MIR618 PPP1R12A CHSY1 MIR205HG MOAP1 LINC00919
TMEM92 C12orf56 LINC02911 FERMT3 KHDRBS1 CRCT1 LINC00670 LENG8 EFHD2 GREP1 S100A8 RBM20 PPM1J MIR4255 FAM234B OR10G4 RPP30 THEM5 ADD3 TTC8 UBE2Q2 RHCG DSCR9 ALOX15P1 GTF2B
TERF2 AKAP13 SRPRA GGT7 CCNY GUCY2C ZFP28 SIRAL1 ANKFY1 MARCHF10 HM13-AS1 PLEKHH2 TANGO6 LRRC36 SIAH1 RPL22 HOMER3 LRP4 LOC100507373 CTSZ ISM1 IVD LAMP5 RPGRIP1 OR8D2
DSCAM PHKG2 SBF1 ALYREF TDRD1 MIR3917 CCDC198 FAM32A SEC16B RPP25 SEMA4A PIWIL3 CTSC TMEM107 GREB1 CMC2 OS9 CHKB NUTM1 B4GALT5 SRGAP2 ACP6 ZMPSTE24 LOC606724 DCP1B
ATPAF1 SSBP3 CASQ1 SLC25A10 RNU6-28P PSMA6 RAD51AP1 AMDHD1 KBTBD3 MIR4686 NKX2-1 KCNK4 PIEZO2 GPN1 SC5D VAMP5 TMEM52B ZNF609 TOR1AIP1 MIR655 TRAC STK38L CENPO MYO1C OR6C6
COX20 DYNLL1 CCDC70 PUM2 ESYT1 ADARB1 NUDT17 PLEKHO1 CD27 PRDM11 LTA4H ABRAXAS2 OR5B12 ALMS1 CDKL4 LINC00229 PDXDC1 DPF2 DCUN1D3 HVCN1 AHCTF1 NFE2L1 NME4 DRC4 TTC39A
GPR137C MIR3942 PIGT H2BC18 BTG2 NOTCH2NLA ONECUT3 LRP10 RANBP10 SNORD53 BIRC3 APCDD1 KRTAP4-7 SFXN3 LOC149373 SNORA63 STX3 FBXO28 WNK1 INTS4 ASB3 LINC00502 TRAPPC12 RPL19 KCNJ11
EFCAB7 OR3A1 INTS11 MIR3158-1 HHIPL1 HIPK4 C20orf96 CIAO2A SEMA4F MGAT3 DLG2 SNAI3 SNORD81 PTPN14 HERC2P9 RPL13AP20 SPHK2 CELF2 VSTM5 POSTN RACGAP1 MIR4719 LYPD3 TMPRSS4 KMT5B
CLEC19A IFIT5 RPAP1 SMCO3 STARD3 LIN28A SLC9A2 SNORA36B FERRY3 CCDC28B AIFM3 ZNF326 CDKN1B MISFA PSME3 SLC10A2 POU2F1 ATN1 ZNF227 ANGEL2 ADORA1 KRTAP13-1 NFASC COMMD7 CD8B
MYL4 NSMCE4A GNAZ CDH20 ATF3 ITPKC CR1 TMPRSS13 SDHAF1 SEC22B ITGA7 TMED10 LOC440600 NXF1 ACOXL PCGF5 ABCD4 RBL2 MIR5579 CLEC4D CLASP1 SLFN5 ERLIN1 SOX21 SPOP
UBE4A KIAA0930 CAPN13 RHPN2 SYCP3 TRPV3 MIR4694 UCMA EXOSC8 LOC643770 MIR4706 GNAS KRTAP21-1 BCL7C IGLL1 KIF18A OSBP2 PEX11A PGBP ALX3 VTI1A BMP8B ASB9P1 HTR3A PEAR1
MVD CCDC197 SARNP MIR411 PODN MIR4427 RILP MYH13 SPATA7 H3-3A CCR7 OR51V1 CSTL1 MYLK2 NPEPPS ETNK1 ZNF175 SCP2D1 CALB2 LOC100506474 INSRR UPF1 CAMTA2 BABAM2-AS1 SDK2
ABCC8 SNORD112 MICAL2 OMA1 STK11 PROK1 MIR202 TMPRSS2 SLC14A2 THAP12 ZFP64 NRL RHOBTB1 CD248 C1orf50 COL13A1 LOC375196 MIR132 SOX10 MACO1 CA14 KLK8 MIRLET7C RBBP8 ACY3
FAM186B TRIM45 CNKSR1 MLH3 DNAJC7 PDSS1 BRSK2 SNAP29 PRXL2B TIGAR GPRC5D SPRYD3 VPS29 EPS8L2 SNORD114-1 ZC3H18 MIR320B1 NPRL3 PRPF3 RPS13 ACTR10 EFTUD2 TPI1 KRTAP1-1 RLIG1
